transient myeloproliferative syndrome
Caenorhabditis elegans, Alliance of Genome Resources disease annotations

A myeloproliferative neoplasm characterized by leukocytosis in newborns with Down syndrome.

Identifier: DOID:0060888
Synonyms: MST; TAM; transient abnormal myelopoiesis; transient leukemia; transient leukemia of Down syndrome; transient myeloproliferative disease
Parent terms: is a Down syndrome; is a myeloproliferative neoplasm; is a Leukemoid Reaction
Evidence codes: IEA electronic annotation

Associated genes (1):
- elt-1 (GATA-type domain-containing protein;Transcription factor elt-1): implicated via orthology, IEA based on GATA1 (Hsa)
